Organism: Rattus norvegicus
Source: Rat Genome Database disease ontology annotations
Evidence codes: ISO sequence orthology

Genes annotated directly (1):
- Tp63 (tumor protein p63): ISO from OMIM; ISO from ClinVar PMID:10535733; ISO from CTD PMID:11462173; 1 more

Disease: Limb-Mammary Syndrome
Identifier: DOID:9002385
Synonyms: LMS; mammary hypoplasia, ectrodactyly, and other hand-foot anomalies
Parent terms: is a syndrome; is a Congenital Limb Deformities
